Organism: Homo sapiens
Source: MSigDB 2026.2.Hs, GO biological process

Members (6):
ZNF683, AXL, ZBTB1, RASGRP1, PRDM1, GAS6

Gene list: GOBP_REGULATION_OF_NATURAL_KILLER_CELL_DIFFERENTIATION
regulation of natural killer cell differentiation
Exact source: GO:0032823
